Organism: Homo sapiens
Source: DSigDB
Evidence: text mining of abstracts

Genes named with it (24):
- APRT (adenine phosphoribosyltransferase): PMID 20100329, 22899492, 23022589, 23320121, 22110032, 23173204
- ATP8A2 (ATPase phospholipid transporting 8A2): PMID 20043864, 21518845, 23517310, 23322773, 24027241, 24584934
- CAMP (cathelicidin antimicrobial peptide): PMID 24174616, 24254748, 21796152, 22084237, 22394470, 22023339
- DEFA1 (defensin alpha 1): PMID 22764166, 22232283, 24937049, 24147170, 20006468, 24828484
- DEFA4 (defensin alpha 4): PMID 20385844, 22087233, 24260174, 23247103, 21839173, 21871485
- DEFB1 (defensin beta 1): PMID 23255498, 23150110, 22394470, 22250708, 24548736
- DEFB103A (defensin beta 103A): PMID 23255498, 22521524, 22837529, 21576947, 22695798, 22394470
- ELK3 (ETS transcription factor ELK3): PMID 23528217, 23545750, 20100832, 22332906, 22332906, 21048787
- F9 (coagulation factor IX): PMID 21927839, 24335013, 24184402, 20697725, 21178486
- GCK (glucokinase): PMID 19903478, 19896942, 21438613, 23789618, 22810229
- HAMP (hepcidin antimicrobial peptide): PMID 20214942, 22324346, 24293182, 20138098, 20004246, 21499082
- HPD (4-hydroxyphenylpyruvate dioxygenase): PMID 19924386, 22189867, 23820081, 23713064, 22439858, 24781850
- IL27 (interleukin 27): PMID 22980486, 21642002, 21346738, 21148041, 21148041, 21148041
- IRF6 (interferon regulatory factor 6): PMID 22235126, 21302955, 23894360, 24931276, 23046754, 23342088
- LTF (lactotransferrin): PMID 24974719, 24744458, 21349930, 20820100, 20571257, 20348006
- LYZ (lysozyme): PMID 24974719, 24744458, 22686429, 23967321, 20502023, 21349930
- NLK (nemo like kinase): PMID 21349930, 23317166, 21529380, 21899884, 21178486
- OPTN (optineurin): PMID 21332237, 21680034, 20231833, 19727116, 23108593, 20581180
- PI3 (peptidase inhibitor 3): PMID 22917879, 21529380, 22950497, 21178486, 21178486
- PRSS3 (serine protease 3): PMID 23946320, 20385874, 24211081, 23925670, 21772832
- PTPRH (protein tyrosine phosphatase receptor type H): PMID 20436715, 21324346, 22854010, 22854010, 21576947, 21722813
- RBP3 (retinol binding protein 3): PMID 22324346, 21300156, 23317166, 20571257, 20233038, 21899884
- TLR4 (toll like receptor 4): PMID 24144063, 22441679, 21899884, 21642002, 21195713
- TNF (tumor necrosis factor): PMID 22909116, 20233038, 24491573, 21642002, 22136668, 20697725

Compound: Adenylyl sulfate
